Organism: Xenopus tropicalis
Source: Gene Ontology annotations
Aspect: molecular function
Evidence codes: IEA electronic annotation

Genes annotated directly (3):
- cysltr1: enables, IEA
- ltb4r: enables, IEA
- ltb4r2: enables, IEA

GO term: leukotriene receptor activity
Combining with a leukotriene to initiate a change in cell activity. Leukotrienes are pharmacologically active substances with a set of three conjugated double bonds; some contain a peptide group based on cysteine.
Identifier: GO:0004974
Parent terms: is a icosanoid receptor activity
